Dermal eccrine cylindroma
Homo sapiens, Enrichr library Rare Diseases GeneRIF ARCHS4 Predictions

Set type: genes associated with a disease
Resource: https://www.ncbi.nlm.nih.gov/gene/about-generif

Genes (200):
CPSF7, NOTCH2, WDR1, ACIN1, ATF6, DDX39B, SMG1, MTPN, CDK17, LRPPRC, ZBED4, CABIN1, LMNB1, IQGAP1, DYNC1H1, POLR2A, DHX9, SNRNP200, MTA2, SP1, HERC1, RBM12, DENND5A, UBQLN1, PHRF1,
UBR5, NUP205, BIRC6, SFPQ, SMARCD1, UBA1, TLN1, BLTP1, TET3, TPBG, AFF4, KIF5B, MED13L, MCM3AP, FAM168B, EEF2, POM121, UBP1, ATP11B, CUL3, UPF1, MAPK14, MED13, WNK1, PRRC2A,
TRIP12, EIF4B, CAPRIN1, ESYT2, ABCC1, TRRAP, CNOT1, ZDHHC20, TASOR2, XPO1, GANAB, WDR26, GTF2I, PANK3, AGPS, PDS5A, OGT, EP300, MACF1, ZKSCAN8, SLC6A6, STRN, CBL, DIDO1, DDX3X,
PPP4R3A, CHD4, PCNX1, SMG5, SMCR8, MED12, FLNA, ICE1, TNKS2, MCL1, RP11-488L18.4, ISY1-RAB43, RLIM, KDM5C, KAT6A, NR2C2, INCENP, HIPK1, KDM3B, ANAPC1, DDB1, CREBZF, NSD1, NONO, SCAF8,
VCP, PLCG1, ILF3, ASXL1, KLF13, TNPO1, ZFP91, HNRNPA1, OXSR1, OSBPL8, ZBTB33, TRIM28, HCFC1, RIC1, SF1, TOP2B, TPT1, AP1G1, HNRNPUL1, NUFIP2, SBF1, ACTR2, EIF4G2, ATXN1L, TCF20,
DYRK1A, MSN, HNRNPK, TRAPPC10, USP24, TM9SF3, AP2B1, MYH9, SMCHD1, NIN, MDN1, ATXN7L3, ANKRD17, SRRM2, CEMIP2, PRPF8, UHMK1, BLTP2, GPBP1L1, UBR4, CCAR2, HNRNPL, WAPL, SF3B1, CMTR1,
DDX17, SEC16A, PRRC2B, RANBP2, DOCK11, STT3B, UGGT1, MEX3C, GTF3C1, SRCAP, ZC3H11A, KHNYN, LDB1, NUP153, SMARCA5, GCN1, DHX15, CHD3, BIVM-ERCC5, HUWE1, CHST11, EIF4G1, PBX2, ADAM17, CDK6,
UTRN, UHRF2, BRD1, PTAR1, IGF2R, NUP98, PRKDC, RAD23B, HTT, ATM, HNRNPU, NOP9, G3BP2, CLTC, SP3, GNA13, ADAR, KDM2A, CANX, IPO7, RNF169, BTAF1, MIB1, SUPT6H, ASCC3
